Gene list: PREMATURE OVARIAN INSUFFICIENCY
Species: Homo sapiens
Database: Enrichr library ClinVar 2025
Set type: genes associated with a disease
Resource: https://www.ncbi.nlm.nih.gov/clinvar/

Genes (11):
ARTN, CLPB, DNAH1, EIF2B2, FOXK2, MCM9, MSH4, NEK8, RAD50, STAG3, USP53
